Organism: Homo sapiens
Source: DSigDB
Evidence: PubChem bioassay activity

Targets (2):
- TDP1 (tyrosyl-DNA phosphodiesterase 1): Potency 6.5131 uM
- IDH1 (isocitrate dehydrogenase (NADP(+)) 1): Potency 8.1995 uM

Compound: Galantamine hydrobromide
